Organism: Xenopus laevis
Source: Gene Ontology annotations
Aspect: cellular component
Evidence codes: IEA electronic annotation; ISS sequence or structural similarity

Genes annotated directly (1):
- gja1.L: located in, ISS; IEA

Genes annotated directly: located in, IEA (39):
ccn3.L, gjb5.S, ccn3.S, gja8.S, gjb1.L, gja5.S, gja4.S, gja9.S, gja9.L, XB5805949.L, panx2.L, gja8.L, gjd3.L, gja3.L, gjb3.L, specc1l.S, gjc2.S, gjb7.S, gja10.L, gjb2.S, specc1l.L, MGC69466.L, gja4.2.S, gjb2.L, ccn4.L,
gjc2.L, gja5.L, gjb3.S, gjc1.L, panx2.S, gjb5.L, gja4.L, XB5805949.S, panx1.L, gjb7.L, gja3.S, gjd4.L, gja7.S, gja1.S

Further genes annotated to more specific terms (3):
- gje1.L
- gjb3l.L
- gjb3l.S

GO term: gap junction
A cell-cell junction composed of pannexins or innexins and connexins, two different families of channel-forming proteins.
Identifier: GO:0005921
Synonyms: communicating junction; gap junction macula; gap junction plaque; macula communicans; zonula communicans
Parent terms: is a cell-cell junction
Child terms with annotated genes: connexin complex (35)
